# serpini1

Organism: Homo sapiens
Source: Harmonizome dataset GeneRIF Biological Term Annotations
Set type: biological term
Association: gene-biological term associations from literature-supported statements describing functions of genes
Measurement: association by literature curation

serpin peptidase inhibitor, clade I (neuroserpin), member 1. This gene encodes a member of the serpin superfamily of serine proteinase inhibitors. The protein is primarily secreted by axons in the brain, and preferentially reacts with and inhibits tissue-type plasminogen activator. It is thought to play a role in the regulation of axonal growth and the development of synaptic plasticity. Mutations in this gene result in familial encephalopathy with neuroserpin inclusion bodies (FENIB), which is a dominantly inherited form of familial encephalopathy and epilepsy characterized by the accumulation of mutant neuroserpin polymers. Multiple alternatively spliced variants, encoding the same protein, have been identified. [provided by RefSeq, Jul 2008] (NCBI Entrez Gene Database, 5274)

Genes (3):
- DEFB126 (defensin beta 126)
- LY96 (lymphocyte antigen 96)
- SERPINI1 (serpin family I member 1)
